Organism: Drosophila melanogaster
Source: Gene Ontology annotations
Aspect: biological process
Evidence codes: IMP mutant phenotype

Genes annotated directly (2):
- Rbf (Retinoblastoma-family protein): involved in, IMP PMID:20551165
- Xpd (Xeroderma pigmentosum D): involved in, IMP PMID:20300654

Shown not to apply (1):
- Mgtor (Megator)

Further genes annotated to more specific terms (44):
- APC4 (Anaphase Promoting Complex subunit 4)
- APC7 (Anaphase Promoting Complex subunit 7)
- barr (barren)
- Bub1 (Bub1 kinase)
- Bub3 (Bub3)
- BubR1 (Bub1-related kinase)
- cana (CENP-ana)
- Cap-D2 (CAP-D2 condensin subunit)
- Cap-D3
- Cap-G
- Cap-H2
- Cdc16 (Cell division cycle 16)
- Cdc23 (Cell division cycle 23)
- Cdc27 (Cell division cycle 27)
- CG15237 (uncharacterized protein)
- CG3793 (uncharacterized protein)
- CG9135 (uncharacterized protein)
- Chro (Chromator)
- cv-c (crossveinless c)
- Dhc64C (Dynein heavy chain 64C)
- glu (gluon)
- ida (imaginal discs arrested)
- Invadolysin (invadolysin)
- Lis-1 (Lissencephaly-1)
- lmgA (lemming A)
- Mad1 (Mitotic arrest-deficient 1)
- mad2 (mad2)
- Mgtor (Megator)
- Moe (Moesin)
- Mos (Mos oncogene)
- Mps1 (Monopolar spindle 1)
- mr (morula)
- ncd (non-claret disjunctional)
- rod (rough deal)
- sgg (shaggy)
- shtd (shattered)
- Slik (Sterile20-like kinase)
- SMC2 (Structural maintenance of chromosomes 2)
- Spindly (spindly)
- sub (subito)
- tws (twins)
- vih (vihar)
- Zw10 (Zeste-white 10)
- Zwilch (zwilch)

GO term: regulation of chromosome segregation
Any process that modulates the frequency, rate or extent of chromosome segregation, the process in which genetic material, in the form of chromosomes, is organized and then physically separated and apportioned to two or more sets.
Identifier: GO:0051983
Parent terms: is a regulation of cell cycle process
Regulates: regulates chromosome segregation
Child terms with annotated genes: regulation of sister chromatid segregation (36); positive regulation of chromosome segregation (9); negative regulation of chromosome segregation (13); regulation of chromosome separation (31)
